Gene set: regulation of clathrin-dependent endocytosis
Species: Homo sapiens
Database: Harmonizome dataset GO Biological Process Annotations 2025
Link: http://amigo.geneontology.org/amigo/term/GO:2000369
Set type: biological process
Association: gene-biological process associations from curated gene annotations
Measurement: association by literature curation

Genes (16):
- SNAP91 (synaptosome associated protein 91)
- CCDC32 (coiled-coil domain containing 32)
- PROM2 (prominin 2)
- UNC119 (unc-119 lipid binding chaperone)
- UBQLN2 (ubiquilin 2)
- WASL (WASP like actin nucleation promoting factor)
- BMP2K (BMP2 inducible kinase)
- NEU3 (neuraminidase 3)
- PIK3CB (phosphatidylinositol-4,5-bisphosphate 3-kinase catalytic subunit beta)
- TNK2 (tyrosine kinase non receptor 2)
- SMAP1 (small ArfGAP 1)
- AAK1 (AP2 associated kinase 1)
- DGKD (diacylglycerol kinase delta)
- DAB2 (DAB adaptor protein 2)
- HIP1R (huntingtin interacting protein 1 related)
- USH1G (USH1 protein network component sans)
